Gene list: GOMF_CARBOXYPEPTIDASE_ACTIVITY
Species: Homo sapiens
Database: MSigDB 2026.2.Hs, GO molecular function
Description: carboxypeptidase activity
Exact source: GO:0004180

Members (44):
ACE ACE2 AGBL1 AGBL2 AGBL3 AGBL4 AGBL5 AGTPBP1 BLMH CNDP2 CPA1 CPA2 CPA3 CPA4 CPA5 CPA6 CPB1 CPB2 CPD CPE CPM CPN1 CPO CPVL CPXM1
CPXM2 CPZ CTSA CTSZ FOLH1 FOLH1B LAP3 MATCAP1 MINDY1 MINDY2 MME NAALAD2 NAALADL1 PEPD PRCP PREP SCPEP1 VASH1 VASH2
